Organism: Caenorhabditis elegans
Source: WormEnrichr library GO Biological Process GeneRIF
Set type: genes linked to the term through PubMed papers that mention both

Genes (14):
pos-1, let-7, pinn-1, daf-4, gld-2, ssup-72, eri-1, rpb-2, alg-1, dapk-1, sydn-1, sig-7, dcr-1, neg-1

Set: RNA 3'-end processing (GO:0031123)
